decreased protein localization to cell tip during vegetative growth
Schizosaccharomyces pombe, PomBase single-locus phenotype annotations

A cell phenotype observed in the vegetative growth phase of the life cycle in which the localization of a protein to the cell tip is decreased.

Identifier: FYPO:0001586
Synonyms: decreased protein localisation to cell tip during vegetative growth; decreased protein localization to cell end during vegetative growth; reduced protein localization to cell tip during vegetative growth
Parent terms: is a abnormal protein localization to cell tip during vegetative growth
Child terms with annotated genes: decreased protein localization to cell tip, with protein distributed in plasma membrane or cortex (20); decreased protein localization to cell tip during cellular response to salt stress (3); decreased protein localization to cell tip, with protein mislocalized to nucleus and spindle pole body (1)

Genes whose perturbation gives this phenotype (30):
- ghs2 (glucosidase): ghs2-2 (amino_acid_mutation, Not assayed or wild type, microscopy) PMID:42786154; ghs2-F449L (amino_acid_mutation, Not assayed or wild type, cell growth assay) PMID:42786154
- scd2 (Cdc42 GTPase complex scaffold subunit Scd2): scd2delta (deletion, microscopy) PMID:25837586
- sec8 (exocyst complex subunit Exo4): sec8-1 (partial_amino_acid_deletion, Not assayed or wild type, microscopy) PMID:21652630; sec8-1 (partial_amino_acid_deletion, Not assayed or wild type, microscopy) PMID:27898700
- bch1 (ChAPs family protein): bch1delta (deletion, microscopy) PMID:34349749
- cdc42 (Rho family GTPase Cdc42): cdc42-L160S (amino_acid_mutation, Not assayed or wild type, microscopy) PMID:23060961; cdc42-L160S (amino_acid_mutation, Not assayed or wild type, microscopy) PMID:21899677; cdc42-879 (unknown, Not assayed or wild type, microscopy) PMID:21148300; 3 more
- tea4 (tip elongation aberrant protein Tea4): tea4+ (wild_type, Overexpression, microscopy) PMID:15809031
- hsf1 (DNA-binding transcription factor Hsf1): hsf1+ (wild_type, Overexpression, microscopy) PMID:24146635
- ypt3 (Rab11 family GTPase Ypt3): ypt3-ki8 (amino_acid_mutation, Not assayed or wild type, microscopy) PMID:27630265; ypt3-i5 (unknown, Not assayed or wild type, microscopy) PMID:22891673
- rho3 (Rho family GTPase Rho3): rho3delta (deletion, microscopy) PMID:21652630
- tea1 (cell end marker Tea1): tea1delta-200 (partial_amino_acid_deletion, Not assayed or wild type, microscopy) PMID:12034771; tea1delta (deletion, microscopy) PMID:21703453; tea1delta-150 (partial_amino_acid_deletion, Not assayed or wild type, microscopy) PMID:12034771
- pom1 (DYRK family cell polarity protein kinase Pom1): pom1-as1 (amino_acid_mutation, Knockdown, microscopy) PMID:24316795; pom1-delta419N-term (partial_amino_acid_deletion, Not assayed or wild type, microscopy) PMID:21703453
- myo52 (myosin type V): myo52delta (deletion, microscopy) PMID:21652630
- trs120 (TRAPP complex subunit Trs120): trs120-M1 (nucleotide_mutation, Not assayed or wild type, microscopy) PMID:27082518
- spa2 (GTPase-activating protein): spa2(1-500) (partial_amino_acid_deletion, Not assayed or wild type, microscopy) PMID:40931936; spa2(1-360) (partial_amino_acid_deletion, Not assayed or wild type, microscopy) PMID:40931936; spa2deltaFAT1 (partial_amino_acid_deletion, Not assayed or wild type, microscopy) PMID:40931936; 2 more
- scd1 (RhoGEF Scd1): scd1delta (deletion, microscopy) PMID:25837586
- orb6 (serine/threonine protein kinase Orb6): orb6-167 (unknown, Not assayed or wild type, microscopy) PMID:40931936
- pyp1 (protein tyrosine phosphatase Pyp1): pyp1delta (deletion, microscopy) PMID:10233158
- alp4 (gamma tubulin complex GCP2 subunit Alp4): NES-alp4-C(566-784) (fusion_or_chimera, Overexpression, microscopy) PMID:16611237; alp4-C(566-784) (partial_amino_acid_deletion, Overexpression, microscopy) PMID:16611237
- myo1 (myosin I myo1): myo1delta (deletion, microscopy) PMID:39012625
- pos1 (protein Pos1): pos1delta (deletion, microscopy) PMID:40931936
- bgs3 (cell wall 1,3-beta-glucan synthase catalytic subunit Bgs3): bgs3-1 (amino_acid_mutation, Not assayed or wild type, microscopy) PMID:42786154
- tsc2 (Rheb GAP, tuberin Tsc2): tsc2delta (deletion, microscopy) PMID:12136010
- tea2 (kinesin family plus-end directed microtubule motor Tea2): tea2delta (deletion, microscopy) PMID:12034771
- its3 (1-phosphatidylinositol-4-phosphate 5-kinase): its3-1 (amino_acid_mutation, Not assayed or wild type, microscopy) PMID:22768263
- cdc15 (F-BAR domain protein Cdc15): cdc15deltaSH3 (partial_amino_acid_deletion, Not assayed or wild type, microscopy) PMID:19139265; cdc15-deltaSH3869 (partial_amino_acid_deletion, Not assayed or wild type, microscopy) PMID:19139265
- tip1 (CLIP170 family protein Tip1): tip1delta299 (partial_amino_acid_deletion, Not assayed or wild type, microscopy) PMID:11007487; tip1delta (deletion, microscopy) PMID:11007487
- knk1 (AAA family ATPase): knk1-N (partial_amino_acid_deletion, Not assayed or wild type, microscopy) PMID:25422470; knk1-G419A (amino_acid_mutation, Not assayed or wild type, microscopy) PMID:25422470
- for3 (formin For3): for3delta (deletion, microscopy) PMID:21652630; for3delta (deletion, microscopy) PMID:21899677
- clc1 (clathrin light chain Clc1): clc1+ (wild_type, Knockdown, microscopy) PMID:23977061
- btn1 (battenin CLN3 family protein): btn1delta (deletion, microscopy) PMID:18346214

Further genes annotated to more specific terms (14):
- apm1 (AP-1 complex subunit mu)
- kin1 (MARK/PAR-1 kinase Kin1)
- rgf1 (RhoGEF family guanine nucleotide exchange factor Rgf1)
- fim1 (fimbrin)
- rga6 (Rho-type GTPase-activating protein Rga6)
- sec3 (exocyst complex subunit Sec3)
- rad24 (14-3-3 protein Rad24)
- rga4 (Rho-type GTPase-activating protein Rga4)
- pal1 (protein Pal1)
- cfr1 (CHS5-like protein Cfr1)
- amo1 (nuclear rim protein Amo1)
- act1 (actin)
- bud6 (actin-interacting protein 3)
- tea3 (cell end marker Tea3)
